Organism: Dictyostelium discoideum
Source: Gene Ontology annotations
Aspect: biological process
Evidence codes: IBA biological aspect of ancestor; IEA electronic annotation; ISS sequence or structural similarity

Genes annotated directly (4):
- lpd (dihydrolipoamide dehydrogenase): acts upstream of or within, ISS PMID:15003488
- serA (3-phosphoglycerate dehydrogenase): involved in, IEA
- serB (phosphoserine phosphatase): involved in, IEA; IBA
- serC (phosphoserine aminotransferase): involved in, IEA; IBA

GO term: L-serine biosynthetic process
The chemical reactions and pathways resulting in the formation of L-serine.
Identifier: GO:0006564
Synonyms: L-serine anabolism; L-serine biosynthesis; L-serine formation; L-serine synthesis
Parent terms: is a L-serine metabolic process; is a serine family amino acid biosynthetic process; is a proteinogenic amino acid biosynthetic process
